Organism: Mus musculus
Source: Gene Ontology annotations
Aspect: biological process
Evidence codes: IBA biological aspect of ancestor; IDA direct assay; IEA electronic annotation; IMP mutant phenotype; ISO sequence orthology; ISS sequence or structural similarity; TAS traceable author statement

Genes annotated directly (9):
- Alas2 (aminolevulinic acid synthase 2, erythroid): involved in, IMP PMID:9446639; IBA
- Inhba (inhibin beta-A): involved in, ISS; IEA; ISO
- Epo (erythropoietin): acts upstream of or within, IDA PMID:17300687
- Hemgn (hemogen): acts upstream of or within, ISS PMID:35297980
- Hif1a (hypoxia inducible factor 1, alpha subunit): acts upstream of or within, IMP PMID:16787915
- Lyn (Lyn proto-oncogene, Src family tyrosine kinase): involved in, TAS PMID:10713104
- Inha (inhibin alpha): involved in, ISS; IEA; ISO
- Alas1 (aminolevulinic acid synthase 1): involved in, IBA
- Snx3 (sorting nexin 3): acts upstream of or within, IMP PMID:23416069

GO term: hemoglobin biosynthetic process
The chemical reactions and pathways resulting in the formation of hemoglobin, an oxygen carrying, conjugated protein containing four heme groups and globin.
Identifier: GO:0042541
Synonyms: haemoglobin biosynthesis; haemoglobin biosynthetic process; hemoglobin anabolism; hemoglobin biosynthesis; hemoglobin formation; hemoglobin synthesis
Parent terms: is a macromolecule biosynthetic process; is a hemoglobin metabolic process
